# TG(20:1(11Z)/22:4(7Z,10Z,13Z,16Z)/22:2(13Z,16Z))

Organism: Homo sapiens
Source: Harmonizome dataset HMDB Metabolites of Enzymes
Set type: metabolite
Association: protein-metabolite associations by manual literature curation
Measurement: association by literature curation

Genes (34):
- DGAT2 (diacylglycerol O-acyltransferase 2)
- CETP (cholesteryl ester transfer protein)
- APOC3 (apolipoprotein C3)
- SLC27A1 (solute carrier family 27 member 1)
- LIPF (lipase F, gastric type)
- DGAT1 (diacylglycerol O-acyltransferase 1)
- PNPLA3 (patatin like domain 3, 1-acylglycerol-3-phosphate O-acyltransferase)
- P4HB (prolyl 4-hydroxylase subunit beta)
- APOE (apolipoprotein E)
- CES1 (carboxylesterase 1)
- LPL (lipoprotein lipase)
- APOA4 (apolipoprotein A4)
- PNLIPRP2 (pancreatic lipase related protein 2 (gene/pseudogene))
- LIPG (lipase G, endothelial type)
- CEL (carboxyl ester lipase)
- MOGAT1 (monoacylglycerol O-acyltransferase 1)
- CPT2 (carnitine palmitoyltransferase 2)
- APOB (apolipoprotein B)
- CPT1A (carnitine palmitoyltransferase 1A)
- PNPLA4 (patatin like domain 4, phospholipase and triacylglycerol lipase)
- LIPE (lipase E, hormone sensitive type)
- PNLIP (pancreatic lipase)
- CD36 (CD36 molecule (CD36 blood group))
- LIPC (lipase C, hepatic type)
- MGLL (monoglyceride lipase)
- PNLIPRP1 (pancreatic lipase related protein 1)
- MOGAT2 (monoacylglycerol O-acyltransferase 2)
- APOA1 (apolipoprotein A1)
- CPT1B (carnitine palmitoyltransferase 1B)
- MOGAT3 (monoacylglycerol O-acyltransferase 3)
- MTTP (microsomal triglyceride transfer protein)
- PLB1 (phospholipase B1)
- APOA5 (apolipoprotein A5)
- LIPA (lipase A, lysosomal acid type)

Link: http://www.hmdb.ca/metabolites/HMDB50708
